negative regulation of gene silencing (GO:0060969)
Drosophila melanogaster, FlyEnrichr library GO Biological Process 2018

Set type: genes annotated to a Gene Ontology biological process

Genes (17):
Bap170, ca, cd, e(y)2, e(y)3, FRG1, g, HPS1, HPS4, JIL-1, msl-1, msl-3, p, polybromo, rb, su(Hw), Ubx
